GO term: digestion
Species: Caenorhabditis elegans
Database: Gene Ontology annotations
Description: The whole of the physical, chemical, and biochemical processes carried out by multicellular organisms to break down ingested nutrients into components that may be easily absorbed and directed into metabolism.
Identifier: GO:0007586
Parent terms: is a multicellular organismal process
Child terms with annotated genes: digestive system process (36); lipid digestion (2)
Aspect: biological process
Evidence codes: IMP mutant phenotype; ISS sequence or structural similarity

Genes annotated directly (2):
- elt-2 (Transcription factor elt-2): involved in, IMP PMID:9659934
- daao-1 (D-amino-acid oxidase): involved in, ISS

Further genes annotated to more specific terms (36):
- aex-1 (C2 domain-containing protein aex-1)
- aex-3 (MAP kinase-activating death domain protein)
- aex-5 (Endoprotease aex-5)
- atp-2 (ATP synthase subunit beta, mitochondrial)
- crt-1 (Calreticulin)
- dss-1 (putative 26S proteasome complex subunit dss-1)
- exp-1 (Gamma-aminobutyric acid receptor exp-1)
- fat-3 (Delta(6)-fatty-acid desaturase fat-3;Fatty acid desaturase domain-containing protein)
- fbxl-1 (F-box/LRR-repeat protein fbxl-1)
- flr-1 (amiloride-sensitive sodium channel family protein)
- flr-4 (Serine/threonine-protein kinase flr-4)
- gon-14 (HAT C-terminal dimerization domain-containing protein)
- gon-2 (LSDAT_euk domain-containing protein;Transient receptor potential channel)
- gtl-1 (TRPM SLOG domain-containing protein)
- hid-1 (Protein HID1)
- hipr-1 (Huntington interacting protein related 1)
- itr-1 (Inositol 1,4,5-trisphosphate receptor itr-1)
- kqt-2 (Ion transport domain-containing protein)
- lim-6 (LIM/homeobox protein lim-6)
- ncr-1 (NPC intracellular cholesterol transporter 1 homolog 1)
- ncr-2 (NPC intracellular cholesterol transporter 1 homolog 2)
- nuo-1 (NADH dehydrogenase)
- pbo-4 (Na(+)/H(+) exchanger protein 7)
- pbo-5 (Proton-gated ion channel subunit pbo-5)
- phb-1 (Mitochondrial prohibitin complex protein 1)
- phb-2 (Mitochondrial prohibitin complex protein 2)
- polg-1 (DNA-directed DNA polymerase)
- shn-1 (Protein shank)
- snb-1 (Synaptobrevin-1)
- snt-1 (C2 domain-containing protein;Synaptotagmin-1)
- ten-1 (EGF-like domain-containing protein;Teneurin-1;Tox-GHH domain-containing protein)
- unc-10 (Rab-3-interacting molecule unc-10)
- unc-104 (Kinesin-like protein unc-104)
- unc-16 (JNK-interacting protein)
- valv-1 (Cysteine-rich protein 1)
- wts-1 (Serine/threonine-protein kinase WARTS homolog)
